Gene list: open mouth
Species: Homo sapiens
Database: Harmonizome dataset HPO Gene-Disease Associations
Description: A facial appearance characterized by a permanently or nearly permanently opened mouth. (Human Phenotype Ontology, HP_0000194)
Link: http://compbio.charite.de/hpoweb/showterm?id=HP:0000194
Set type: phenotype
Association: gene-phenotype associations by mapping disease genes to disease phenotypes
Measurement: association by data aggregation

Genes (39):
AHI1, AKT1, ATRX, BRAF, DIS3L2, DST, FLII, GBA1, IL1RAPL1, INPP5E, KANSL1, KIF7, LMNA, MAGEL2, MBD5, MED12, MEF2C, MGAT2, NFIX, NRAS, OCRL, PAK3, PDE4D, PIGN, PIGT,
POMT2, PRKAR1A, RAI1, RPS6KA3, SLC16A2, SLC35A2, SLC6A8, SLC9A6, TBX1, TCF4, TMEM237, UBA1, VPS13B, ZMPSTE24
